# GOBP_REGULATION_OF_BEHAVIOR

Organism: Homo sapiens
Source: MSigDB 2026.2.Hs, GO biological process

regulation of behavior

Members (87):
- BAIAP3 (BAI1 associated protein 3)
- ADORA1 (adenosine A1 receptor)
- MCHR1 (melanin concentrating hormone receptor 1)
- GRIA1 (glutamate ionotropic receptor AMPA type subunit 1)
- HCRTR2 (hypocretin receptor 2)
- NPY1R (neuropeptide Y receptor Y1)
- PER3 (period circadian regulator 3)
- QRFP (pyroglutamylated RFamide peptide)
- HTR2B (5-hydroxytryptamine receptor 2B)
- NR4A3 (nuclear receptor subfamily 4 group A member 3)
- PCSK1N (proprotein convertase subtilisin/kexin type 1 inhibitor)
- PENK (proenkephalin)
- ADORA2A (adenosine A2a receptor)
- SLC24A4 (solute carrier family 24 member 4)
- MDK (midkine)
- GPR171 (G protein-coupled receptor 171)
- ZFHX3 (zinc finger homeobox 3)
- MC3R (melanocortin 3 receptor)
- FAM237B (family with sequence similarity 237 member B)
- AGRP (agouti related neuropeptide)
- NMU (neuromedin U)
- CSF2 (colony stimulating factor 2)
- ADRB1 (adrenoceptor beta 1)
- DRD1 (dopamine receptor D1)
- CARTPT (CART prepropeptide)
- NPS (neuropeptide S)
- NPY2R (neuropeptide Y receptor Y2)
- GHRHR (growth hormone releasing hormone receptor)
- MBD5 (methyl-CpG binding domain protein 5)
- GRPR (gastrin releasing peptide receptor)
- MTNR1B (melatonin receptor 1B)
- MC1R (melanocortin 1 receptor)
- DRD2 (dopamine receptor D2)
- HTR1D (5-hydroxytryptamine receptor 1D)
- HOXA1 (homeobox A1)
- GNAI1 (G protein subunit alpha i1)
- FAM237A (family with sequence similarity 237 member A)
- NPSR1 (neuropeptide S receptor 1)
- OPN3 (opsin 3)
- OPRK1 (opioid receptor kappa 1)
- RETN (resistin)
- MC4R (melanocortin 4 receptor)
- GHRL (ghrelin and obestatin prepropeptide)
- HTR1B (5-hydroxytryptamine receptor 1B)
- LEPR (leptin receptor)
- NLGN1 (neuroligin 1)
- GRP (gastrin releasing peptide)
- ADA (adenosine deaminase)
- INSL5 (insulin like 5)
- PTGER1 (prostaglandin E receptor 1)
- MTOR (mechanistic target of rapamycin kinase)
- CCL3 (C-C motif chemokine ligand 3)
- INS (insulin)
- PARP1 (poly(ADP-ribose) polymerase 1)
- PTGDS (prostaglandin D2 synthase)
- STAT3 (signal transducer and activator of transcription 3)
- CHRNB2 (cholinergic receptor nicotinic beta 2 subunit)
- CFAP20 (cilia and flagella associated protein 20)
- HTR1A (5-hydroxytryptamine receptor 1A)
- MEF2C (myocyte enhancer factor 2C)
- EIF2AK4 (eukaryotic translation initiation factor 2 alpha kinase 4)
- RAG1 (recombination activating 1)
- DLG4 (discs large MAGUK scaffold protein 4)
- RELN (reelin)
- TACR3 (tachykinin receptor 3)
- APOE (apolipoprotein E)
- CNTNAP4 (contactin associated protein family member 4)
- NPY (neuropeptide Y)
- KCNA2 (potassium voltage-gated channel subfamily A member 2)
- NR1D1 (nuclear receptor subfamily 1 group D member 1)
- NAPEPLD (N-acyl phosphatidylethanolamine phospholipase D)
- AIM2 (absent in melanoma 2)
- PMCH (pro-melanin concentrating hormone)
- NPAS2 (neuronal PAS domain protein 2)
- NTSR1 (neurotensin receptor 1)
- VPS35 (VPS35 retromer complex component)
- CRH (corticotropin releasing hormone)
- GHRH (growth hormone releasing hormone)
- PYY (peptide YY)
- STRA6 (signaling receptor and transporter of retinol STRA6)
- GHSR (growth hormone secretagogue receptor)
- FXR1 (FMR1 autosomal homolog 1)
- AHI1 (Abelson helper integration site 1)
- UCN (urocortin)
- EPHB2 (EPH receptor B2)
- POMC (proopiomelanocortin)
- SGIP1 (SH3GL interacting endocytic adaptor 1)

Exact source: GO:0050795
